Aff3 (AF4/FMR2 family, member 3)
Mus musculus, ChIP-Atlas target genes

Method: ChIP-seq peaks within 1 kb of the transcription start site, averaged over public experiments; at most 1,000 genes are listed

Genes ranked by mean peak score (1000):
Usp31, Txndc15, Lemd2, Spink10, Fbxo38, Cdk5rap2, Slmap, Ccdc124, Hacd2, Cradd, Slx4ip, Mkks, Prkcsh, Odad3, Farsa, Tpgs1, Psmb5, Rcc1l, Tor1a, Knstrn, Tomm40l, Apoa2, Uqcrh, Lrrc41, Creld2,
Alg12, Szrd1, Morf4l1, A430005L14Rik, Cxxc1, N4bp1, Exosc2, Prpsap1, Mcmbp, Kat7, Usf1, Khdc4, Zfp37, Ndrg3, Ech1, Rrm1, Zfp524, Fiz1, Gtf3c6, Prmt5, Vps35l, Supt5, Ilf2, Yy1, Tbc1d17,
Akt1s1, Inpp5f, Ctnna3, Sspn, Oasl1, Cnnm2, Asmt, Trim80, Tbl1xr1, Prepl, Camkmt, Ndufb5, Mrpl47, Dedd, Mcts2, Hnrnpa2b1, Nap1l5, Rab11a, Knl1, Ncdn, AU040320, Gpr137, Bad, Wbp4, Elf1,
Trappc2b, Tmem101, Mettl3, Nnat, Map1lc3b, Rab7, Pnpla6, Prr14, Sacm1l, Oxa1l, Ube2i, Ccdc167, Fbxo31, Oga, Agbl5, Nup153, Fyco1, Napepld, Zdbf2, Fmc1, Dync2i2, Psmb3, Cep350, Cbx3, Slc39a10,
Polg, Zfp672, Sh3bp5l, Cd38, Pou5f1, Smarcc2, Fkbp6, Ddx17, Cln3, Zbtb11, Psmd7, Zfp882, Rps29, Ndufs2, Birc6, Mettl26, Map2k5, Caml, Lta4h, Plekhg2, Catsperg1, B4gat1, Dagla, Actr8, Cuedc2,
Pnisr, Imp4, Vma22, Phb2, Emg1, Wiz, Eif4g2, Tia1, Dars2, Foxh1, Zc3h11a, Zbed6, Daxx, Bloc1s5, Banp, Ptpa, Crat, H4c8, Cfap418, Aldh18a1, Exoc7, Sgce, Peg10, Lcorl, Mynn,
Kat6a, Pcif1, Chtop, Polr3e, Nelfa, Ndufs7, Slc39a9, Erh, Tmem131, Dpagt1, Shld1, Ptma, Pkm, Sdf4, B3galt6, Ccdc174, Syt3, Rnase4, Ang, Tmed10, 9430015G10Rik, Zscan22, Scyl3, Sphk2, Nedd8,
Gmpr2, Acp6, Amdhd2, Zc3h6, Txnl4b, Dhx38, Plagl1, Ppp6r3, St3gal2, Septin7, Nr3c1, Ccdc107, Nfyc, Slc68a1, Cpeb4, Ufc1, Srrd, Hps4, Cldn6, Naa60, Aars2, Ptbp1, Calcoco1, Wdr75, Lamp1,
Zcchc8, Nup35, Rrp1, Anapc10, Abce1, Sfswap, Ap2b1, Csrnp1, Bcl2l12, Rpl13a, Timm44, Acp2, Rexo2, Srek1, Ints9, Hmbox1, Ormdl3, BC107364, Spred3, Ggn, Pnpla1, Ctnna1, Zc3hc1, Miga1, Git2,
Ddx23, Dync1i2, Rlf, Peg3, Nup133, Tssk6, Ndufa13, Phf13, Ap3d1, Thap1, Bscl2, Pdgfc, Bdp1, Hsph1, Prcc, Bdnf, Wbp2, Med25, Hsd17b11, Psmb2, Mff, Naa38, Cyb5d1, Chfr, Tsc1,
Ehd3, Pip4p2, Btbd9, Deptor, Dnlz, Jund, Dynlt2a2, Dynlt2a3, Rcan1, Syn1, Fam193b, Tmem115, Zbtb40, Fscn2, Epc2, Eapp, N4bp2l2, Ate1, Pcbp1, Ube2g1, Taf5, Sirt2, Nfkbib, Has3, Ap2m1,
Cdc45, Ttc17, AW209491, Tsnaxip1, Ranbp10, Ippk, Hspa8, Rptor, Nars1, Scd2, Zcchc4, Pierce2, Ccpg1, Sall4, Smarcal1, Zrsr2-ps1, Commd1, Kptn, Rsrc2, Kntc1, Ms4a4d, Vps33a, Zfp689, Rpl34-ps1, Rpl34,
Unk, Wsb2, Zzef1, Washc4, Cyb5d2, Man1b1, Tcte3, Ermard, Ttc41, Hsp90b1, Pagr1a, Braf, Cnot1, Usp48, Ermardl2, Wdr46, Pfdn6, Shoc2, Bbip1, Tex14, Dgka, Tgif1, Tbx6, Rps27rt, Rab13,
Aasdh, Use1, Nutf2, Atp2c2, Chmp4b, Sharpin, Maf1, Mpc2, Dcaf6, Csde1, Rdm1, Kif2c, Ccdc25, Ube4a, Fuz, Dux, Ahcyl1, Wnk1, Sec23ip, Tmem94, Pbld2, Hnrnph3, Rab29, Mfn2, Lonp1,
Catsperd, Dffa, Sumf1, Kcnc3, Ca11, Rpl18, Washc2, Smim30, Nagpa, Nfe2l1, Ppp1r12b, Pfdn1, Zfp189, Mrpl50, Ipo8, Fpgs, Taf6, Cnpy4, Unkl, Coq9, Ciapin1, Zfp617, Pcbp4, Skic8, Kmt2b,
Usp44, Ttc13, Esyt2, Arv1, Clpb, Usp5, Fastkd1, Pop4, Zfpl1, Polr1f, Cdca5, Impact, Nop14, Grk4, Rmi1, Hnrnpk, Gatb, Foxr2, Tango6, Zfp143, Tubgcp6, Zbtb17, Katnb1, Irf2bpl, Hdac2,
Cstf2t, Krr1, Srsf1, Tlk2, Fxr1, Slc25a44, Qtrt2, Ccdc191, Kdm3a, Pafah2, Tra2b, 1110004F10Rik, Gtpbp2, Cdca3, Hmga1, Hbp1, Smpd3, Phf21a, Hcfc1, Bub1b, Fam169b, Snx27, Ddx49, Cope, Mrpl34,
Commd9, Ermardl1, Bcam, Usp21, Tab1, Wdr45b, Pemt, Neurog3, Cep128, Ap1g1, Crebl2, Ifrd1, Capn15, Fancd2, Emc3, Mmachc, Ccdc163, Tm9sf4, B4galt3, Ints6, Celsr3, BC052040, Exd2, Cecr2, Ifrd2,
Slc17a5, Rab28, Dnajc7, Osbpl11, Rpl9, Lias, Gpatch3, Noc4l, Ddx51, Ppil4, Gba1, Mrpl21, Ighmbp2, Fut9, Tmem203, Ndor1, Med16, Rnf166, Ctu2, Rbl2, Slc25a25, Mfsd1, Ccdc142, Vmn2r4, Ubr5,
Dicer1, Kmt2e, Racgap1, Msrb2, Pnkd, Aamp, M6pr, Son, Gart, Vcpip1, Pelp1, Eif4b, Eef1ece2, Eef1akmt4, Alg3, Wdr18, Pex7, Mtf2, Wdr59, Nprl2, Cyb561d2, Snw1, Phf12, Med27, Spry2,
Ppig, Mrpl44, Tead2, Tbl3, Slc35b4, Atp5po, Nudt13, Wdpcp, Mdh1, Ube2l3, Tet3, Ube3b, Kctd10, Snx17, Eif2b4, Ncaph2, Lmf2, Snurf, Snrpn, Hexim2, Gid4, Mrps7, Gga3, Arnt, Bub3,
Zfat, Mvk, Mmab, Snap25, Rpl12, Lrsam1, Srsf3, Ccdc194, Strbp, Ect2, Slc35e1, Mrpl2, Klc4, Hnrnpul1, Coro1c, Xab2, Pik3c3, Pet100, Ddx42, Ccdc47, Mllt1, C9orf72, Nanog, Tnnt1, Dlgap3,
Timm22, Hsp90ab1, Asxl1, Cic, Fem1a, Derl1, Xpo7, Unc13a, Mpp7, Ssna1, Anapc2, Tmem17, Lyrm7, Trp53bp1, Lrrc8a, H4c11, Ndufa10, Sertad3, Nup214, Setdb1, Cwc22, Mrm3, Glod4, Gpr19, Slc44a2,
Entrep3, Sec23b, Plaa, Cbr4, Ttll11, H2bc4, H2ac6, Pde6d, Cops7b, Polr1has, Polr1h, Tyw2, Gabarap, Rpa2, Rpgrip1l, Fto, Os9, Pcm1, Stau1, Zfp747, Rpl27, Ep300, Cfdp1, Lars2, Cul9,
Tbl1x, U2af1l4, Psenen, Neurl2, Ctsa, Zscan10, Abcf2, Eral1, Pskh1, Sumo3, Uspl1, Mllt6, Gtpbp10, Cox10, Tti1, Smim13, Rprd1b, Terf2, Specc1, Mrpl19, Wrap53, Trp53, Ccdc90b, Nudcd1, Eny2,
Acin1, Magohb, En2, Tmem43, Srrm2, Ilrun, Chchd4, Vipas39, Tti2, Ahsa1, H2bc15, H2ac15, Tinf2, Rims2, Map2k6, Zfp563, Fadd, Med28, Ptrhd1, Phf5a, Cops6, Cenpo, Aco2, Eif5a, Gtf2h3,
Eif2b1, Ptprz1, Hnrnph1, Guf1, Ppp1r21, Tubd1, Rps6kb1, Lmtk3, Smim40, Zfp90, Pdia5, Ing3, Ing4, Wdr74, Snx5, Rif1, Mgme1, Galk2, Cops2, Ndc1, Yod1, Ddx5, Pprc1, Zfp747l1, Cep95,
Inppl1, Mest, Cfap44, Rad23b, Cenpt, Aip, Daam1, Cwc25, Iftap, Tmem245, Ywhae, Thyn1, Katnal1, Acad8, Rpf2, Haus5, Gtpbp8, Ncln, Cpsf4l, Eif4a1, Dcps, Slc39a4, Rragd, Fbxl20, Adnp,
Tmem39a, Cfl1, Cc2d1a, Brme1, Zfand2a, Vrtn, Nup50, Ubr4, Zfp764l1, Six5, Fbxo9, Erdr1x, Cilk1, Rassf7, Parp2, Lmntd2, Dhx30, Tpr, Odr4, Ptcd2, Msi2, Mrps27, Calm2, Pald1, Itm2c,
Bloc1s1, Med20, H2bc6, Gm20517, Get1, Bysl, Sass6, Hnrnpr, H2bc13, H2ac13, Cbx7, Thoc1, Gpam, Tbc1d14, Epc1, Alg8, Hnrnpd, Slc29a2, Pde7a, Fdps, Eprs1, Rfx1, Rapgef1, Slc5a6, Atraid,
Gpank1, Csnk2b, Poldip3, Nudt3, Atxn7l2, Clcn4, Abhd10, Dffb, Cep104, Rab1a, Edem3, Trmt5, Slc38a6, Rrp15, Snrnp35, H2bc12, H2ac12, Mdh1b, Fastkd2, Zfyve1, Smim11, Ssbp3, Fut8, Rhbdd3, Ewsr1,
Rad23a, Prpf4, Cdc26, Pdss2, Znhit1, Snx16, Plod3, Sf3b3, Lasp1, Cog4, Vps11, Sfi1, Igf2bp3, Cstf1, Aurka, Kdm2a, Hps5, Gtf2h1, Ctdp1, Fam185a, Ccdc146, Rsbn1, Spdye4b, Rbak, Gadd45g,
Tmem11, Lin28a, Sec11c, Elp1, Abitram, Yars1, S100pbp, Prorp, Ric8b, Mrpl4, H2-DMa, Brd2, Phf8, Galc, Dus2, Dhx33, Ddx28, Thrap3, Alg14, Trap1, Rabac1, Trim23, Trappc13, Shld3, Mpped2,
H3c7, Btrc, Zfp868, Smarca4, Fam53c, Tmprss12, Spg11, Jade2, Med6, Cdadc1, Inpp5b, 1700019A02Rik, Kidins220, Rangap1, Maz, Zfp661, Nob1, Setd3, Nat10, Ccnk, Zfp764, Zfp207, Qrich1, Ap5s1, Zcrb1,
Pphln1, Ndufs4, Eif3e, Ggnbp1, Ube2j2, Sde2, Tial1, Ube4b, Crkl, Slirp, Nrp, Alkbh1, Slc25a3, Taf11, B3glct, Zim1, Sall2, Bod1, Tyw3, Nedd4, Cryz, Zfp566, Homer1, Dynll2, Dnajc30,
Bud23, Sf3b2, Ralgapa1, Gpbp1, Sema6a, Ddx47, Commd4, Cep97, Kif13b, Zfp710, Tut4, Htra2, Dmac1, Ubiad1, Cant1, Trub1, Ppp6c, Phb1, Zfp467, Gabpb2, Atp6v0c, Mrps18a, Fancl, Aftph, Zmat2,
Slc25a16, Rab30, Zc3h18, Gtf2i, Uba52, Fis1, Tchp, Gtf2h4, Csnk1d, Josd2, Tgif2, Prrc2c, Fam13c, Serbp1, Cdkl3, Snapc5, Sys1, Mrps11, Mrpl46, Zfp715, 4930426D05Rik, Trak2, Ncaph, Hdlbp, Wdr53,
H2bc9, Fbxo45, Znrf1, Prim1, Plcxd1, Rab18, Ctu1, Cst3, Actr3, Pak1, Trmo, Zfp740, Phlpp1, Strn3, Arhgap44, Ap4s1, Abcb8, Unc50, Coa5, Thap3, Gspt1, Otub1, Trim71, Mitf, Ubap2,
Bicd2, H2bc24, H2bc23, H2ac24, H2ac23, Cpap, H2bc22, H2ac22, Timm21, Pa2g4, Fbxo15, Zfp46, Mypop, Pip5k1a, Slc38a7, Slx1b, Phf7, Max, Bola2, Bap1, Ntrk2, Utp18, Mbtd1, Fblim1, Ankrd37,
Gatad2b, Vrk1, Ralbp1, Pinx1, Hoxd11, Dync1li2, Gsk3b, Zfp691, Kpna6, Rubcn, Jarid2, Nmt1, Rnf214, Pcsk7, Scrib, Rpl7l1, Gosr1, Notch3, Fbxl19, Sdccag8, Invs, Erp44, Cep170, H2bc7, H2ac7
